Organism: Pseudomonas aeruginosa PAO1
Source: Gene Ontology annotations
Aspect: molecular function
Evidence codes: IBA biological aspect of ancestor; IEA electronic annotation; ISS sequence or structural similarity

Genes annotated directly (3):
- epd (D-erythrose 4-phosphate dehydrogenase): enables, IBA
- gap: enables, IEA; ISS; IBA
- PA3001: enables, IEA

GO term: glyceraldehyde-3-phosphate dehydrogenase (NAD+) (phosphorylating) activity
Catalysis of the reaction: D-glyceraldehyde 3-phosphate + phosphate + NAD+ = 3-phospho-D-glyceroyl phosphate + NADH + H+.
Identifier: GO:0004365
Parent terms: is a glyceraldehyde-3-phosphate dehydrogenase (phosphorylating, [NAD(P)+] ) activity
